Organism: Homo sapiens
Source: KEA3, STRING.bind library
Content: physical partners from STRING

Interacting proteins (52):
- A1BG-AS1 (A1BG antisense RNA 1)
- ACVR1 (activin A receptor type 1)
- ACVR1B (activin A receptor type 1B)
- ACVR1C (activin A receptor type 1C)
- ACVR2B (activin A receptor type 2B)
- ACVRL1 (activin A receptor like type 1)
- BIRC6 (baculoviral IAP repeat containing 6)
- BMP2 (bone morphogenetic protein 2)
- BMP3 (bone morphogenetic protein 3)
- BMP4 (bone morphogenetic protein 4)
- BMP7 (bone morphogenetic protein 7)
- BMPR1A (bone morphogenetic protein receptor type 1A)
- BMPR1B (bone morphogenetic protein receptor type 1B)
- CASK (calcium/calmodulin dependent serine protein kinase)
- CBL (Cbl proto-oncogene)
- CBLB (Cbl proto-oncogene B)
- CBLC (Cbl proto-oncogene C)
- CFC1 (cryptic, EGF-CFC family member 1)
- CFC1B (cryptic, EGF-CFC family member 1B)
- CRIPTO (cripto, EGF-CFC family member)
- DLG5 (discs large MAGUK scaffold protein 5)
- DYNLT4 (dynein light chain Tctex-type 4)
- ENG (endoglin)
- FKBP1A (FKBP prolyl isomerase 1A)
- GDF2 (growth differentiation factor 2)
- GRID2IP (Grid2 interacting protein)
- IGDCC3 (immunoglobulin superfamily DCC subclass member 3)
- INHA (inhibin subunit alpha)
- INHBA (inhibin subunit beta A)
- INHBB (inhibin subunit beta B)
- LEFTY1 (left-right determination factor 1)
- LEFTY2 (left-right determination factor 2)
- LNX1 (ligand of numb-protein X 1)
- MAGI2 (membrane associated guanylate kinase, WW and PDZ domain containing 2)
- MAGI3 (membrane associated guanylate kinase, WW and PDZ domain containing 3)
- NODAL (nodal growth differentiation factor)
- PATJ (PATJ crumbs cell polarity complex component)
- PDZD2 (PDZ domain containing 2)
- SGK3 (serum/glucocorticoid regulated kinase family member 3)
- SMAD1 (SMAD family member 1)
- SMAD2 (SMAD family member 2)
- SMAD3 (SMAD family member 3)
- SMAD4 (SMAD family member 4)
- SMAD5 (SMAD family member 5)
- SMAD6 (SMAD family member 6)
- SMAD7 (SMAD family member 7)
- SMAD9 (SMAD family member 9)
- SMURF1 (SMAD specific E3 ubiquitin protein ligase 1)
- SMURF2 (SMAD specific E3 ubiquitin protein ligase 2)
- TGFBR1 (transforming growth factor beta receptor 1)
- TGFBR3 (transforming growth factor beta receptor 3)
- ZFYVE16 (zinc finger FYVE-type containing 16)

Kinase: ACVR2A (activin A receptor type 2A)
